CBLB
Homo sapiens, Harmonizome dataset Pathway Commons Protein-Protein Interactions

Cbl proto-oncogene B, E3 ubiquitin protein ligase.  (NCBI Entrez Gene Database, 868)

Link: http://www.ncbi.nlm.nih.gov/gene/868
Set type: interacting protein
Association: protein-protein associations from low-throughput or high-throughput protein-protein interaction data
Measurement: association by data aggregation

Genes (444):
ABI1, ABL1, ABL2, ABLIM1, ABLIM3, ACTC1, ACTG1, ACTG2, ACTN1, ACTN4, ACTR2, ACTR3, AGER, AGO1, AGO2, AKT1, ANXA2, ANXA6, AP2A1, AP2B1, AP2M1, AP2S1, ARAP1, ARHGAP12, ARHGAP20,
ARHGEF7, ARPC1A, ARPC2, ARPC3, ARPC4, ARPC5, ASAP1, ASAP2, ASAP3, ATAD3A, ATP2A2, ATP5F1A, ATP5F1B, ATXN10, BCAR1, BCAR3, BCLAF1, BCR, BLK, BLNK, BMP2K, BTK, CAMK2D, CAPZB, CARD11,
CASS4, CAV1, CBL, CBR1, CCM2L, CD19, CD2AP, CD59, CD79A, CD79B, CDCP1, CDK1, CFL1, CFL2, CFLAR, CKAP4, CORO1B, CORO1C, CRK, CRKL, CRY1, CSE1L, CSK, CSRP1, CTNNA1,
CTNND1, CTTN, DAPK3, DAPP1, DBN1, DDR2, DDX39B, DDX5, DDX6, DHX9, DIAPH1, DLD, DLST, DNAJA1, DNAJA2, DNAJA3, DNM1, DNM2, DNM3, DOCK4, DOCK5, DST, DUT, DYNLL1, EDC4,
EEF1A1, EEF1G, EEF2, EFNB1, EGF, EGFR, EIF2B3, EIF4A1, EIF4A3, ELMO2, EPHA2, EPHB4, EPPK1, EPS15, EPS15L1, ERBB2, ERBB3, ERBB4, ERRFI1, FASTKD4, FAU, FCER1A, FCER1G, FGD6, FGR,
FHL2, FLII, FLNA, FLNB, FLT3, FRS2, FSCN1, FYB1, FYN, GAB1, GAB2, GAREM1, GAREM2, GIT1, GMFB, GORASP2, GRB2, GRWD1, GSN, GSTM1, GSTM3, GSTP1, H1-4, H2AC19, H2BC7,
H2BC9, H3C2, H4C6, HACD3, HADHB, HCK, HGS, HNRNPA1, HNRNPA2B1, HNRNPF, HNRNPH1, HNRNPH2, HNRNPK, HNRNPU, HSP90AB1, HSPA1B, HSPA1L, HSPA5, HSPA8, HSPA9, HSPB1, HSPD1, HTRA1, HUNK, IGF2BP1,
IGHD, IGHE, IGHM, IGKC, IGKV1-5, IGKV4-1, IGLC1, IGLC2, IGLC3, IGLC6, ILF3, IMPDH2, INPPL1, IPO7, IQGAP1, IRS1, IRS2, IRS4, ITPR1, ITPR2, ITPR3, ITSN1, KHDRBS1, KIRREL1, KIT,
KPNB1, KRT1, KRT14, KRT17, KRT18, KRT5, KRT6A, KRT7, KRT8, LCK, LIMA1, LMNA, LMO7, LRRC59, LRRFIP2, LRRK1, LUC7L2, LUZP1, LYN, MAP4K3, MAP4K5, MATR3, MPRIP, MS4A2, MYCBP,
MYD88, MYH10, MYH14, MYH9, MYL12A, MYL6, MYO18A, MYO1A, MYO1B, MYO1C, MYO3B, MYO6, NCK1, NCK2, NCKAP1, NEDD4, NEXN, NISCH, NONO, NPM1, NR2C2, NUCLEOLIN, ODR4, PABPC1, PAWR,
PCMT1, PDCD6, PDGFRB, PDLIM7, PEX19, PHGDH, PIK3AP1, PIK3C2B, PIK3CA, PIK3CB, PIK3CD, PIK3R1, PIK3R2, PIK3R3, PKM, PKP2, PLCG1, PLCG2, PLEC, PLS3, PPIA, PPM1B, PPP1CA, PPP1CB, PPP1CC,
PPP1R12A, PPP1R9B, PPP3CA, PPP5C, PPP6R3, PRDX1, PRKCQ, PRKDC, PRMT5, PSTPIP2, PTBP1, PTK2, PTK2B, PTPN11, PTPN12, PTPN18, PTPRJ, PXN, RACGAP1, RADIL, RAI14, RAPGEF1, RBBP6, RBBP7, RCC2,
REPS1, RET, RNF11, RPL10, RPL12, RPL18, RPL18A, RPL21, RPL23, RPL23A, RPL24, RPL26, RPL27, RPL27A, RPL3, RPL30, RPL31, RPL35A, RPL36, RPL4, RPL7, RPLP2, RPS11, RPS13, RPS14,
RPS15A, RPS16, RPS18, RPS20, RPS23, RPS25, RPS26, RPS27A, RPS28, RPS3, RPS3A, RPS5, RPS8, RPS9, RUVBL1, RUVBL2, S100A11, S100A6, SAFB2, SCIN, SERPINH1, SFN, SH2D5, SH3GL2, SH3KBP1,
SH3PXD2A, SH3PXD2B, SHC1, SHMT2, SIRPA, SLAIN2, SLC25A13, SLC25A3, SLC25A4, SLC25A5, SLC25A6, SLC3A2, SMARCA5, SMU1, SNRPD2, SNX18, SORBS3, SOS1, SOS2, SPECC1, SPECC1L, SPINDOC, SPRY1, SPRY2, SPTAN1,
SPTBN1, SRC, SRP14, SRP9, SRSF10, SSBP1, STAMBP, STAT3, STON2, SVIL, SYK, SYNJ1, SYNPO, TAB1, TANK, TAOK2, TEC, TFAP2A, TGFB1I1, THRAP3, TICAM1, TMOD3, TNFRSF11A, TNK2, TPM1,
TPM2, TRAF3, TRAF6, TRIM29, TSG101, TTBK2, TTYH2, TUBA1A, TUBA1B, TUBA4A, TUBB, TUBB3, TUBB4B, TUFM, TXN, UACA, UBASH3A, UBASH3B, UBB, UBC, UBE2D2, UGDH, VAV1, VAV2, VAV3,
WAS, WASL, WDR1, WDR44, WDR6, WDR77, WIPF1, WIPF2, WIPF3, XPOT, XRCC6, YES1, YWHAB, YWHAE, YWHAG, YWHAH, YWHAQ, YWHAZ, ZAP70
